Organism: Mus musculus
Source: miEAA, miRTarBase mature

microRNAs (6):
mmu-miR-129-5p, mmu-miR-3110-5p, mmu-miR-5125, mmu-miR-3470a, mmu-miR-3087-3p, mmu-miR-1896

microRNA set: Trim39
